Disease: Narcolepsy 7
Species: Homo sapiens
Database: Rat Genome Database disease ontology annotations
Identifier: DOID:9006506
Synonyms: MOG-RELATED DISORDER; NRCLP7
Parent terms: is a narcolepsy
Evidence codes: IAGP association of genotype and phenotype

Genes annotated directly (1):
- MOG (myelin oligodendrocyte glycoprotein): IAGP from ClinVar; IAGP from OMIM; IAGP from ClinVar PMID:25741868
